regulation of lipid catabolic process
Homo sapiens, Gene Ontology annotations

Any process that modulates the frequency, rate, or extent of the chemical reactions and pathways resulting in the breakdown of lipids.

Identifier: GO:0050994
Synonyms: regulation of lipid breakdown; regulation of lipid catabolism; regulation of lipid degradation
Parent terms: is a regulation of catabolic process; is a regulation of lipid metabolic process
Regulates: regulates lipid catabolic process
Child terms with annotated genes: regulation of triglyceride catabolic process (14); regulation of fatty acid beta-oxidation (18); negative regulation of lipid catabolic process (28); positive regulation of lipid catabolic process (28); regulation of phospholipid catabolic process (6); regulation of prostaglandin catabolic process (1); regulation of glucosylceramide catabolic process (5)
Aspect: biological process
Evidence codes: IBA biological aspect of ancestor; IEA electronic annotation; ISS sequence or structural similarity

Genes annotated directly (3):
- RARRES2 (retinoic acid receptor responder 2): involved in, IEA; ISS; IBA
- SIRT6 (sirtuin 6): involved in, ISS; IEA
- CARTPT (CART prepropeptide): involved in, IEA

Further genes annotated to more specific terms (63):
BSCL2, SCARB2, ABCD1, LONP2, TYSND1, GPLD1, TWIST1, PRKCD, INS, ABCB11, C1QTNF5, SORL1, HCAR1, PRKAA1, HCAR3, APOC3, MIR195, PLIN5, CPT1A, ABCD2, ABHD5, APOC2, AKT2, MIR127, DAGLB,
MFSD2A, AKT1, CIDEC, CLSTN3, PPARA, ADIPOR1, ENPP7, APOA4, PAK4, TNF, HCAR2, HPGD, APOC1, ADORA1, APOA2, ENDOU, APOA5, ADRB3, ANGPTL3, SCT, ACACB, PDE3B, PNPLA2, MLYCD, IL1B,
ALK, ADRA2A, LDLR, ETFBKMT, ADIPOQ, PLIN1, IRS2, CIDEA, MIR16-1, MTLN, PRKACA, IRS1, SCARB1
